# Pioglitazone (PIO)

Organism: Rattus norvegicus
Source: miEAA, SM2miR mature

microRNAs (2):
- rno-miR-29a-3p
- rno-miR-29c-3p
